GO term: mitochondrial electron transport, NADH to ubiquinone
Species: Arabidopsis thaliana
Database: Gene Ontology annotations
Description: The transfer of electrons from NADH to ubiquinone that occurs during oxidative phosphorylation.
Identifier: GO:0006120
Synonyms: oxidative phosphorylation, NADH to ubiquinone
Parent terms: is a aerobic electron transport chain; part of mitochondrial ATP synthesis coupled electron transport
Aspect: biological process
Evidence codes: IBA biological aspect of ancestor; IDA direct assay; IEA electronic annotation

Genes annotated directly (7):
- AT3G03070 (NADH-ubiquinone oxidoreductase-like protein): involved in, IEA; IBA
- AT3G06310 (Cox19-like CHCH family protein): involved in, IEA
- AT3G07480 (2Fe-2S ferredoxin-like superfamily protein): involved in, IDA PMID:33768254
- AT5G18800 (Cox19-like CHCH family protein): involved in, IEA
- CIB22 (LYR family of Fe/S cluster biogenesis protein): involved in, IEA
- MTACP-1 (mitochondrial acyl carrier protein 1): involved in, IDA PMID:33768254
- mtACP2 (mitochondrial acyl carrier protein 2): involved in, IDA PMID:33768254

Genes annotated directly: involved in, IBA (8):
AT2G02510, AT1G76200, AT4G02580, CI51, AT1G16700, nad7, AT1G79010, AT1G14450
